Musculoskeletal Abnormalities [unspecific]
Homo sapiens, miEAA, HMDD precursor

microRNAs (11):
- hsa-mir-20a
- hsa-mir-92a-1
- hsa-mir-19a
- hsa-mir-18a
- hsa-mir-1-2
- hsa-mir-133a-2
- hsa-mir-19b-1
- hsa-mir-133a-1
- hsa-mir-206
- hsa-mir-17
- hsa-mir-1-1
